# P-type calcium transporter activity

Organism: Sus scrofa
Source: Gene Ontology annotations
Aspect: molecular function
Evidence codes: EXP inferred from experiment; IBA biological aspect of ancestor; IEA electronic annotation; ISS sequence or structural similarity

Enables the transfer of a solute or solutes from one side of a membrane to the other according to the reaction: ATP + H2O + Ca2+(in) = ADP + phosphate + Ca2+(out).

Genes annotated directly (4):
- ATP2A1 (ATPase sarcoplasmic/endoplasmic reticulum Ca2+ transporting 1): enables, IEA
- ATP2A2 (ATPase sarcoplasmic/endoplasmic reticulum Ca2+ transporting 2): enables, EXP PMID:30777856; IEA
- ATP2A3 (ATPase sarcoplasmic/endoplasmic reticulum Ca2+ transporting 3): enables, IEA; ISS; IBA
- ATP2B1 (ATPase plasma membrane Ca2+ transporting 1): enables, IEA; ISS; IBA

Genes annotated directly: enables, IEA; IBA (5):
ATP2B2 ATP2B3 ATP2B4 ATP2C1 ATP2C2

Identifier: GO:0005388
Synonyms: ATP-dependent calcium transmembrane transporter activity; calcium transmembrane transporter activity, phosphorylative mechanism; calcium transporting ATPase activity; calcium-transporting ATPase activity
Parent terms: is a calcium ion transmembrane transporter activity; is a P-type ion transporter activity; is a ATPase-coupled monoatomic cation transmembrane transporter activity
Child terms with annotated genes: P-type calcium transporter activity involved in regulation of cardiac muscle cell membrane potential (1); P-type calcium transporter activity involved in regulation of presynaptic cytosolic calcium ion concentration (1); P-type calcium transporter activity involved in regulation of postsynaptic cytosolic calcium ion concentration (1)
